abnormal surfactant composition
Mus musculus, Mouse Genome Informatics, Mammalian Phenotype annotations of single-gene genotypes

anomaly in the chemical constituents of surfactant, a phospholipid present in the lungs that controls surface tension in the alveoli

Identifier: MP:0004781
Parent terms: is a abnormal lung morphology

Genes whose perturbation gives this phenotype (10):
- Abca3 (ATP-binding cassette, sub-family A member 3): Abca3<tm1Nina>/Abca3<tm1Nina> PMID:17267394
- Adgrf5 (adhesion G protein-coupled receptor F5): Adgrf5<tm1.2Jpbs>/Adgrf5<tm1.2Jpbs> PMID:23590306
- Crh (corticotropin releasing hormone): Crh<tm1Maj>/Crh<tm1Maj> PMID:9922208
- Lamp3 (lysosomal-associated membrane protein 3): Lamp3<em1Damme>/Lamp3<em1Damme> PMID:34161347
- Npc1 (NPC intracellular cholesterol transporter 1): Npc1<m1N>/Npc1<m1N> PMID:23843985
- Npc2 (NPC intracellular cholesterol transporter 2): Npc2<tm1Plob>/Npc2<tm1Plob> PMID:23843985
- Rcn3 (reticulocalbin 3, EF-hand calcium binding domain): Rcn3<tm1Rzm>/Rcn3<tm1Rzm> PMID:26252542
- Sftpb (surfactant associated protein B): Sftpb<tm1Jaw>/Sftpb<tm1Jaw> PMID:7644495
- Sftpd (surfactant associated protein D): Sftpd<tm1Jhf>/Sftpd<tm1Jhf> PMID:11698462
- Tmem38b (transmembrane protein 38B): Tmem38b<tm1Hta>/Tmem38b<tm1Hta> PMID:19515693
